PMC7471622-mmc5.xlsx-down Wih Age NB adult-Unnamed 11
Homo sapiens, Enrichr library Rummagene signatures

Study: PMC7471622
Set type: gene sets mined from supplementary tables of open-access papers
Resource: https://rummagene.com/

Labelled down (12):
- ADAM17 (ADAM metallopeptidase domain 17)
- CD44 (CD44 molecule (IN blood group))
- DLL4 (delta like canonical Notch ligand 4)
- FOSL1 (FOS like 1, AP-1 transcription factor subunit)
- HEY1 (hes related family bHLH transcription factor with YRPW motif 1)
- JAG1 (jagged canonical Notch ligand 1)
- LRP5 (LDL receptor related protein 5)
- NOTCH2 (notch receptor 2)
- PSENEN (presenilin enhancer, gamma-secretase subunit)
- RNF7 (ring finger protein 7)
- SIRT2 (sirtuin 2)
- STK25 (serine/threonine kinase 25)
